GO term: C3HC4-type RING finger domain binding
Species: Rattus norvegicus
Database: Gene Ontology annotations
Description: Binding to a C3HC4-type zinc finger domain of a protein. The C3HC4-type zinc finger is a variant of RING finger, is a cysteine-rich domain of 40 to 60 residues that coordinates two zinc ions, and has the consensus sequence: C-X2-C-X(9-39)-C-X(1-3)-H-X(2-3)-C-X2-C-X(4-48)-C-X2-C, where X is any amino acid. Many proteins containing a C3HC4-type RING finger play a key role in the ubiquitination pathway.
Identifier: GO:0055131
Parent terms: is a protein domain specific binding
Aspect: molecular function
Evidence codes: IEA electronic annotation; ISO sequence orthology

Genes annotated directly (5):
- Hspa8 (heat shock protein family A (Hsp70) member 8): enables, ISO
- Dnaja1 (DnaJ heat shock protein family (Hsp40) member A1): enables, IEA; ISO
- Pink1 (PTEN induced kinase 1): enables, IEA; ISO
- Hspa1b (heat shock protein family A (Hsp70) member 1B): enables, ISO
- Hspa1a (heat shock protein family A (Hsp70) member 1A): enables, ISO
